# GOBP_SEROTONIN_RECEPTOR_SIGNALING_PATHWAY

Organism: Homo sapiens
Source: MSigDB 2026.2.Hs, GO biological process

serotonin receptor signaling pathway

Members (15):
ADCY6 GNAS HTR1A HTR2A HTR2B HTR2C HTR3A HTR3B HTR3C HTR3D HTR3E HTR4 HTR6 HTR7 SLC6A4

Exact source: GO:0007210
